# amyloid fibril formation

Organism: Homo sapiens
Source: Harmonizome dataset GO Biological Process Annotations 2023
Set type: biological process
Association: gene-biological process associations from curated gene annotations
Measurement: association by literature curation

The generation of amyloid fibrils, insoluble fibrous protein aggregates exhibiting beta sheet structure, from proteins. An example of this is seen when human RIP1 and RIP3 kinases form a heterodimeric functional amyloid signaling complex (PMID:22817896). (Gene Ontology, GO_1990000)

Genes (25):
- APP (amyloid beta precursor protein)
- B2M (beta-2-microglobulin)
- BACE1 (beta-secretase 1)
- CAMP (cathelicidin antimicrobial peptide)
- CD36 (CD36 molecule (CD36 blood group))
- CDSN (corneodesmosin)
- FKBP1A (FKBP prolyl isomerase 1A)
- FURIN (furin, paired basic amino acid cleaving enzyme)
- FUS (FUS DNA/RNA binding protein)
- GSN (gelsolin)
- HNRNPA1 (heterogeneous nuclear ribonucleoprotein A1)
- MAPT (microtubule associated protein tau)
- MDM2 (MDM2 proto-oncogene)
- NAT8 (N-acetyltransferase 8 (putative))
- NAT8B (N-acetyltransferase 8B (putative, gene/pseudogene))
- PRKN (parkin RBR E3 ubiquitin protein ligase)
- RIPK1 (receptor interacting serine/threonine kinase 1)
- RIPK3 (receptor interacting serine/threonine kinase 3)
- SERF1A (small EDRK-rich factor 1A)
- SIAH1 (siah E3 ubiquitin protein ligase 1)
- SIAH2 (siah E3 ubiquitin protein ligase 2)
- SNCA (synuclein alpha)
- TARDBP (TAR DNA binding protein)
- USP9X (ubiquitin specific peptidase 9 X-linked)
- VHL (von Hippel-Lindau tumor suppressor)

Link: http://amigo.geneontology.org/amigo/term/GO_1990000
